Organism: Homo sapiens
Source: Harmonizome dataset HMDB Metabolites of Enzymes
Set type: metabolite
Association: protein-metabolite associations by manual literature curation
Measurement: association by literature curation

Genes (34):
- APOA1 (apolipoprotein A1)
- APOA4 (apolipoprotein A4)
- APOA5 (apolipoprotein A5)
- APOB (apolipoprotein B)
- APOC3 (apolipoprotein C3)
- APOE (apolipoprotein E)
- CD36 (CD36 molecule (CD36 blood group))
- CEL (carboxyl ester lipase)
- CES1 (carboxylesterase 1)
- CETP (cholesteryl ester transfer protein)
- CPT1A (carnitine palmitoyltransferase 1A)
- CPT1B (carnitine palmitoyltransferase 1B)
- CPT2 (carnitine palmitoyltransferase 2)
- DGAT1 (diacylglycerol O-acyltransferase 1)
- DGAT2 (diacylglycerol O-acyltransferase 2)
- LIPA (lipase A, lysosomal acid type)
- LIPC (lipase C, hepatic type)
- LIPE (lipase E, hormone sensitive type)
- LIPF (lipase F, gastric type)
- LIPG (lipase G, endothelial type)
- LPL (lipoprotein lipase)
- MGLL (monoglyceride lipase)
- MOGAT1 (monoacylglycerol O-acyltransferase 1)
- MOGAT2 (monoacylglycerol O-acyltransferase 2)
- MOGAT3 (monoacylglycerol O-acyltransferase 3)
- MTTP (microsomal triglyceride transfer protein)
- P4HB (prolyl 4-hydroxylase subunit beta)
- PLB1 (phospholipase B1)
- PNLIP (pancreatic lipase)
- PNLIPRP1 (pancreatic lipase related protein 1)
- PNLIPRP2 (pancreatic lipase related protein 2 (gene/pseudogene))
- PNPLA3 (patatin like domain 3, 1-acylglycerol-3-phosphate O-acyltransferase)
- PNPLA4 (patatin like domain 4, phospholipase and triacylglycerol lipase)
- SLC27A1 (solute carrier family 27 member 1)

Gene set: TG(18:2(9Z,12Z)/18:4(6Z,9Z,12Z,15Z)/22:6(4Z,7Z,10Z,13Z,16Z,19Z))
Link: http://www.hmdb.ca/metabolites/HMDB52769
